# hsa-miR-3689d

Organism: Homo sapiens
Source: Harmonizome dataset TargetScan Predicted Nonconserved microRNA Targets
Set type: microRNA
Association: target gene-microRNA associations predicted using nonconserved miRNA seed sequences
Measurement: association by computational motif search

Genes (519):
OS9, BCL10, CFAP44, ZNF324B, GRM1, GDPD4, ATP6V0E1, KCNG3, SACS, CGN, SLAMF6, TREM1, ENO2, DGKH, PCGF6, GTPBP1, SLC39A8, CCDC180, ZNF695, ZNF625, CHD6, FTMT, EHD4, ZNF324, ZNF253,
ADI1, SP110, ZNF211, LPAR6, AGO3, CCNA1, VPS13C, CNTRL, OPRM1, ANKRD36B, KIF13A, MAP1A, MDGA1, MAST3, RPL32, SH3RF2, NPY4R, ARL5B, C16orf78, C5orf63, SHOX, EHD3, DLEU7, MCTP2, MPP2,
ELMO1, PTPN14, LCORL, SIAH3, KRT4, C10orf90, CD80, POLR2C, WDR33, CCDC12, LDLR, UNG, OR11A1, PDE1C, GSPT1, CHAD, PUDP, ZNF419, ID3, EEF2, SPAG6, SLC25A26, FBLIM1, METTL15, CMTM6,
MXD3, MPL, KCNH8, POLDIP2, RGSL1, IRX6, USP22, TOMM22, FUT8, DZIP3, POLE, TCOF1, TMEM81, SLC22A5, CHD4, RAVER2, MCHR1, MUL1, DEDD2, INSYN2B, ZNF513, FFAR3, ABCB8, SRM, CRTC3,
ZNF574, CENPP, COL23A1, ADGRG3, BRIP1, ELOVL6, FOXC1, POP4, GAS2L2, DLC1, CHMP6, RXFP3, RSPO4, SYDE1, CC2D2B, PRKAR2A, ZBTB42, PDLIM7, ARL17B, AVPR2, CCL15, ARL17A, ZCCHC14, TNS4, HABP2,
UMODL1, PAEP, KCNJ14, SLC27A4, KCTD11, BCAM, PFDN1, LMO3, CFAP74, PLXDC1, RNF13, EVPL, INTS6, KLF11, LIPG, THSD4, QKI, TCF19, FAM124A, IQGAP2, PTK2, SRPK3, CERS4, TRAPPC1, UPF1,
RFLNB, FLVCR2, UHRF1, INMT, ESYT2, STAT6, NCAPH2, DACT3, MLXIPL, CTF1, ATP6V1E1, PMM2, FCHSD1, WNT1, SLC25A29, IGDCC3, CHP1, GALM, SOWAHA, FAM170B, FAM8A1, REXO1, TIPRL, WDR38, FOXD3,
LRP3, TOMM40, PHF8, FBLN1, MID1, HECTD3, MRPS11, HMGN5, CLMB, IDUA, HSD3B7, TBC1D5, KPTN, EHD2, CXCR1, TRIM35, INF2, CNDP2, SFTPB, ATP6V0B, LIMS2, ADGRG6, F2R, C9orf57, SOAT1,
MSTN, GOLM1, SUOX, CAVIN1, SLC35A2, SAMD12, SFI1, HDAC11, ZNF106, PSD4, GPR132, PATE3, CES2, KLHL35, THAP3, MEIS3, ZFR2, NR3C2, MBOAT7, ZNF284, SIRPB1, DUSP10, ZNF337, SCRT2, NCOA3,
GRIP2, NEDD4L, KCNIP3, FAM174B, SETDB1, GALNT15, MYCN, ARHGEF19, TLR9, PNKD, LAIR1, TBX6, KAT7, ADAMTSL1, BSG, SPON1, FAM53C, AOC3, PEX26, KLK12, CHN2, TOB1, MFSD12, KCNE4, RNF41,
PDLIM3, RANGAP1, ENTPD8, SLC24A4, NIBAN3, FNBP4, PELO, DNM1, LOC100507462, SUPT7L, MCEMP1, RTL10, NUMBL, STAC, CIAO3, FLNC, PTPN7, ZNF506, NSD2, SP140, FBXL2, TMEM232, ARID5B, SELPLG, DIPK2B,
KDM4B, PTPRN2, LELP1, ZFHX3, IRAG1, CYTH1, CNNM4, UBE2A, PTPMT1, ATP11B, LY6S-AS1, OBP2B, RDH8, OBP2A, KHNYN, SLC6A8, H2BW2, ALPG, SKA1, ABCC5, ZNF90, ZNF845, FETUB, LRRC3, HLA-F,
NSMF, OPRL1, MGA, LTBP2, SYNPO, FOXK2, SARM1, SH2D3C, C6orf89, PLXNC1, HES2, CIROZ, HACD3, TMEM121B, PTPN1, TMEM214, C3orf18, UGT3A1, SGMS1, ASGR2, FARP1, PLCB2, SLC7A1, CACNA2D2, NAIF1,
GARIN1B, EPB41L4A, MEX3A, CLEC2A, TMEM184B, MUM1, MR1, CCDC86, SSH3, SEPTIN8, FGD2, KRTAP5-8, THRB, C16orf54, GAREM2, CAMK2B, PITPNA, FKBP14, HEPACAM, HEYL, FOXE3, CDKN1A, DLGAP2, ZNF737, ORAI1,
SUFU, RPL27A, TRIM58, ESRRG, COL9A1, GCLM, TFF1, UGGT1, PAXX, TLE5, PYGB, CPED1, ANTXR1, PTPRU, KIF1B, CLPB, PPM1M, ZNF618, TMEM106C, GFI1, CLDN6, PITRM1, CDK13, MGLL, RALYL,
PATE4, CAMK2A, BIN1, MORC1, NUTM2G, EIF1AD, KDSR, AMBRA1, NANP, PAX8, ANLN, B3GALT6, SSPN, RND2, CIRBP, C5, CRAT, DNMBP, TFDP1, EPN3, GNAI3, SYP, RBFA, CLEC1A, MYLK3,
NEK7, DSEL, MAPK8IP3, JMJD4, POLR2D, IL16, ARHGEF39, ETF1, DCAF10, ANKS1B, INA, SETD4, MLXIP, SLC15A5, COMT, IQCH, AIRE, ALKBH4, TTI1, KIAA1210, MTDH, GPS1, KITLG, C9orf163, MKI67,
SYN2, DNAJC7, PFKFB3, DRD2, NUS1, UNC80, HOPX, USP46, POMT1, COA7, TTC23, SLC8A2, ZMIZ1, ATP6V1G2, RTL8A, RHO, THNSL1, SNX5, SLC22A13, NCOR2, CLSTN2, NECAP1, SLC7A5, IMPDH2, PPP1R15B,
DNAJB1, DOC2A, PAK1, SYN3, SIRPA, PTPN20, CD109, PRLR, CHAT, RIOK3, SHANK3, CNDP1, ARHGEF12, ZNF841, SLC23A2, MPDZ, CHRNB3, ZWINT, USP54, CHD7, ZNF764, KLRD1, CNN2, IGDCC4, REEP6,
SLC34A1, ITGAM, ZNF512B, PDE4B, C1orf105, ST6GALNAC4, TAP2, ZC3H12B, C17orf67, KEL, NIPAL1, APLP2, NEURL1, WDR1, TRAF4, DNAJC5, GIMAP4, FAM110C, ALPI, BACH2, SFXN3, HS6ST3, CYB5A, ZSWIM4, DOP1B,
NFYC, BMP1, IRAK1, LDLRAD2, SEMA6C, AARSD1, BAHD1, UCP3, AKT1S1, LY6E, POLR1A, SLC30A8, FBXO22, ACKR4, KIF1A, CST7, RAB8A, SPTBN1, CELF1

Link: http://www.targetscan.org/cgi-bin/targetscan/vert_70/targetscan.cgi?mirg=hsa-miR-3689d
